# Neural cells, Muller glia

Organism: Mus musculus
Source: singleCellBase
Tissue: Muller glia

Markers, PMID 31383796 (1):
Prox1

Subtypes: Neurons
Papers: MicroRNAs miR-25, let-7 and miR-124 regulate the neurogenic potential of Mu_ ller glia in Mouse
